type iii intermediate filament
Homo sapiens, Harmonizome dataset COMPARTMENTS Text-mining Protein Localization Evidence Scores

A type of intermediate filament, typically made up of one or more of the proteins vimentin, desmin, glial fibrillary acidic protein (GFAP), and peripherin. Unlike the keratins, the type III proteins can form both homo- and heteropolymeric IF filaments. (Gene Ontology, GO_0045098)

Set type: cellular component
Association: protein-cellular component associations from automated text-mining of biomedical literature
Measurement: association by text-mining

Genes (765):
GFAP, CD34, ENO2, DES, NES, CDH1, CD68, SYP, KRT7, F8, MBP, KRT8, VIM, FN1, MB, CDH2, RBFOX3, B3GAT1, HBA1, HBA2, MYOG, NCAM1, KRT5, KRT20, GLUL,
CALD1, CALB2, MYOD1, MLANA, TP53, MAP2, PTPRC, KRT14, PCNA, AIF1, KRT18, FGF2, S100B, CHGA, WT1, TH, KRT19, CD44, ZEB1, THY1, CRYAB, EDA, PGR, LYZ, AFP,
AQP4, DNM2, DCX, PROM1, TGFB1, VCL, CD99, FUT4, EWSR1, MIB1, ESR1, GJA1, SOX2, OLIG2, KIT, PDGFRA, KITLG, SLC1A2, ERBB2, SYNM, S100A4, MMP2, BDNF, NGF, ROM1,
VWF, TNC, RLBP1, NGFR, SLC1A3, MMP9, PTGER4, DMD, ZEB2, RHO, TTN, CALB1, EGFR, DSP, TWIST1, ITGAM, S100A9, ACTG1, GDNF, CNTF, ALPP, ALPG, PAX2, ALPL, INA,
TPM1, NEFM, GALC, MYF5, TG, STAT3, CALCA, ACTB, IL1B, MYOT, CD24, IL6, NANOG, TNF, TNNT2, ALK, NEFH, FABP7, SMTN, CNP, AKT1, SNAI1, TAGLN, CASP3, TJP1,
NKX2-1, ALB, TFE3, NEB, PVALB, VEGFA, MKI67, FOS, FGF1, DNTT, MYH11, MUC1, CHAT, MAPT, PAX6, ENO1, HGFAC, NPHS1, MAG, TAP1, SMAD2, KCNJ10, MAP4, CCND1, PAX7,
GAP43, PAX3, TUBA1A, CA2, KLK3, SNAI2, IGF1, ICAM1, HRAS, AR, S100A6, PAX8, SOX10, CDKN2A, GAD2, HSPA4, THBD, INHA, SAG, ASCL1, RCVRN, AMACR, SST, GATA4, S100P,
ANO1, INS, SOD2, CD86, PDPN, NPHS2, MET, OCLN, NTF3, ACHE, GJB6, NEFL, FSCN2, PDGFB, PROS1, CCL2, KRT4, CD163, SPP1, PRPH2, PGM1, FSCN3, TAC1, PIP, NRAS,
NOTCH1, SMAD3, KRT10, FLNC, KRT3, KRAS, ABCG2, TWIST2, SYNPO, ACTA1, LGALS1, MCAM, MBTPS2, CDK4, MUC6, BMP4, CD79A, CDX2, CCN2, CLDN7, CA9, TBX1, SHH, HAVCR1, LMNA,
SMARCB1, VCAM1, PTGS2, PDGFRB, JUN, MUC2, TF, IL1A, MRAP, FOXO4, EPCAM, ELAVL3, PDIA3, FSCN1, RBP3, CAPN2, LDB3, CD4, NF1, HIF1A, SPARC, MOG, NPY, UPK3A, CAST,
POMC, MDM2, SLC2A1, FGFR1, MSLN, BMI1, PHB1, NEUROD1, GSN, PTEN, CLDN1, JAG1, IVL, HSPD1, SYN1, FLT1, TIMP1, VSX2, GAN, MUC5B, BMP7, GAD1, GAPDH, NCAN, PRDX1,
MAP1B, GLB1, PRDX2, JUP, PTPRO, SOX9, ANXA1, FLI1, CA4, LGALS3, ACP3, APOE, MYF6, ACTC1, PTN, GLI1, APP, POU4F1, BMP2, CXCL12, MMP1, PADI2, PLP1, ANXA2, DCAF6,
NPS, CNN1, KRT13, AFM, BGLAP, HSPB1, HMOX1, CD5, CALR, NRCAM, TSPO, TGFB2, NOS3, LCN2, SRC, NOG, FLNA, BAG3, MTM1, MFGE8, TTR, PGK1, BFSP2, MTOR, CLU,
TIMP2, VCAN, AQP1, TNNI3, RICTOR, CTNNB1, PRNP, SERPINH1, SERPINA1, HLA-C, CRX, PKM, PHYH, VIP, PDGFD, CLDN5, CDH5, FTH1, REN, EIF2AK3, ACE, JAK2, ILK, EZR, TP63,
BCL2, PLIN2, PXN, CD9, LUM, NDUFB11, MMP3, TAGLN2, TPI1, GJC1, CRYGS, UTRN, EDN1, LTF, NKX2-2, BAX, KERA, GSTP1, CAV1, GSTA1, PRTN3, FLG, TFRC, DPYSL2, CDH11,
NDRG2, ANXA5, SRMS, TERT, THBS1, NTF4, FOXC2, ANXA3, ITGB1, KCNIP4, CALM3, CALM2, CALM1, CTSD, FTL, MSI1, ATF3, KLF4, MMP7, OLIG1, MMP14, NPPA, GCG, KRT17, AKR1B1,
KRT15, CLEC2A, SGCD, HSD3B1, PLAU, GSTA3, MDK, HSP90AA1, CSRP3, GSTA2, SMAD4, GSTA4, TUBB, MLXIPL, EBAG9, PKLR, TYR, CSH1, KDR, GRM5, FBLN2, SS18, TLE1, TUBG1, FGFR2,
CAT, FGF7, TPM4, PTPRU, NRL, ID2, CSH2, PENK, MITF, CREB1, P4HB, PDXK, ACTN4, ETV6, CXCR4, PEBP1, EDNRA, CSF2, ADCYAP1, DCN, S100A1, PLAG1, TNFRSF8, HMGA2, SDF4,
MT3, ARHGDIB, GJA5, MYH6, MYL2, EGR1, RB1, UBC, MYOM2, MAOB, HSPA8, MSN, AGT, MIR21, EDN2, MEF2C, TUBA1B, GAST, RTN4, ITGA5, L1CAM, DPP4, PKP2, CCL3, DSG2,
CAPN3, CD38, TGFB3, PDYN, ESAM, IGF2, BYSL, HLA-B, PRDX6, AGER, RPS27A, CDH6, TRPV1, MAPK3, NEUROG2, EPHA4, CLDN4, CDH16, ANKK1, NEUROG3, CDH22, ODC1, ENTPD5, HAND2, PLEC,
UBB, PSEN1, EPHB3, ISL1, CDKN1A, EDNRB, TGFBR2, MYH9, KRT1, CXCL10, GRP, TPM3, PSG9, OSCAR, ABCA4, CENPV, NOTCH2NLA, B2M, CRYAA, BIRC5, CCR2, DAG1, IGF1R, APOD, SIX6,
MNX1, HNF4A, CD33, CORT, AXL, NOTCH2, CKAP2, BCHE, BEST1, SERPINE1, NEUROG1, MYL3, CAV3, CTSB, STK33, GPX1, GPC3, NDUFA12, TSC2, TGM5, NR3C1, KLF17, PTPN22, AIPL1, MIRLET7D,
MGMT, PPP1R1B, PRCC, FSHR, NTRK1, CNTFR, SOX1, NDRG4, PPARG, DYSF, ERBB3, AVP, CSN1S1, MIP, C1QB, MYCN, RPE65, PPIA, ACAN, RUNX2, CLDN3, TRIM16, MC1R, DNAH8, SLC1A1,
FUS, ANK1, BMP3, MAGEA4, RET, GOT2, PADI4, ESR2, UMOD, TPH1, NPM1, WNT1, PTPRZ1, EFNB3, KLF8, ALX4, GUCA1A, HES5, NAPSA, PYCR1, TRIP12, ACTA2, PAX1, POU5F1, CHRNA4,
SFN, BRCA1, SLC6A4, IDH1, CA12, FOSL1, MYLK, LEP, ALDH1L1, MIR130B, CCND2, CFH, HNRNPA2B1, PDIA6, PDE6B, HSPA9, ELANE, MSTN, TFPI2, GPX5, AQP5, NFIX, TLR4, LMNB1, MIF,
TRNAU1AP, HOXA2, GPX4, WNT5A, SEBOX, PNPO, OCM2, MTDH, CTSK, SLC17A7, RAC1, PROX1, FZD9, FOXQ1, GDF3, H3-3B, H3-3A, OGN, PPY, IGFBP1, TIMP3, PLAT, KRT81, ID1, APOA1,
AHSG, AMH, KRT39, CNTN6, DKK1, RAC3, LMX1A, PDE5A, IL2, FGF5, SGCA, HGF, DNAJB6, OSBP2, TMEM245, CSPG4, HSPA1A, IARS1, MPO, CXCL8, ARHGDIA, NOTCH3, NID1, FOXD3, CAPN1,
ALDOC, MYH10, CLDN11, MUC4, COL1A2, PTCH1, H3-7, CSRP2, STX2, HLA-E, NOTCH4, MIRLET7C, MECOM, SMAD7, CRIP3, ADNP, CFL1, TRIM63, PRL, FABP3, TFEB, ALCAM, CASP6, STAT1, FTCD,
KLF10, HSP90B1, SDSL, HSP90AB1, TPM2, RTN2, MME, CCND3, ABCB1, SNAP25, CLDN8, GJB2, CDK1, TUBA1C, MIR10B, RELN, QPRT, P2RX3, BCAN, MYC, TCF4, RNH1, IDH2, ENG, HLA-G,
SIX3, DBH, NF2, TRPS1, CDK2, SDC1, KRT86, SOX17, BMP6, OSM, PTH, ALDOA, MYL12B, CCK, NR2E3, POSTN, SRRM1, BSG, PDLIM7, KNG1, PRPF31, MYL4, MYOCD, ADORA1, HPR,
FGF8, PRCD, PURA, UCHL1, HMX2, COMP, NOS1, CREB3L1, LIFR, GMPPB, PSMA5, CNR1, GDI2, BGN, CD63
